Kinase: MERTK (MER proto-oncogene, tyrosine kinase)
Species: Homo sapiens
Database: KEA3, BioGRID 2021 library
Content: binding partners from BioGRID

Interacting proteins (10):
- ERBB2 (erb-b2 receptor tyrosine kinase 2)
- GAS6 (growth arrest specific 6)
- HSP90AA1 (heat shock protein 90 alpha family class A member 1)
- IKBKG (inhibitor of nuclear factor kappa B kinase regulatory subunit gamma)
- ITGB5 (integrin subunit beta 5)
- MERTK (MER proto-oncogene, tyrosine kinase)
- NEDD4L (NEDD4 like E3 ubiquitin protein ligase)
- SKI (SKI proto-oncogene)
- TNIP2 (TNFAIP3 interacting protein 2)
- TNK2 (tyrosine kinase non receptor 2)
